Organism: Caenorhabditis elegans
Source: WormEnrichr library GO Molecular Function AutoRIF Predicted zscore
Set type: genes predicted for the term from their co-expression with genes already linked to it

Genes (200):
ace-2, acn-1, acy-3, aex-3, alh-3, alp-1, apa-2, atgp-1, B0198.3, bam-2, bar-1, bli-3, blmp-1, C01B10.11, C05D10.4, C09F9.2, C11E4.6, C14B9.2, C14H10.3, C26D10.6, C34F6.10, cdh-1, ceh-18, cfi-1, che-3,
clc-8, cor-1, cpna-2, cst-2, dapk-1, deb-1, dec-7, dep-1, dig-1, dlk-1, dnbp-1, dpf-1, dre-1, dys-1, eat-6, eef-1A.2, eff-1, egl-10, egl-15, egl-19, egl-8, emb-9, epi-1, eps-8, exc-5,
exc-7, F07A11.4, F09B12.3, F10G8.8, F13D2.1, F14B8.5, F21C10.7, F32B5.7, F42C5.9, F43B10.1, F54D1.6, F55H12.3, fdgt-1, fig-1, fln-2, frm-3, frm-5.1, fut-8, gbb-1, gei-1, gldi-9, grh-1, H11E01.3, hda-4, hif-1,
him-4, hir-1, hlb-1, hum-4, hum-6, ifb-1, ifd-1, ifo-1, ifp-1, igcm-1, inx-1, inx-16, itx-1, jac-1, jph-1, K02G10.5, K05F1.6, K09A9.6, kcc-2, ketn-1, kin-2, kin-29, klp-3, klp-4, let-2,
let-805, lev-10, lim-9, lin-14, lin-2, lrp-1, ltd-1, mans-2, max-1, mca-2, mca-3, mct-4, mig-6, mlk-1, mpz-1, mrp-1, mup-4, myo-3, ncx-2, nep-2, nep-21, nhl-1, nhr-41, nid-1, nkb-1,
nlg-1, nra-4, nrx-1, oac-46, pamn-1, pan-1, par-1, pat-12, pat-2, pes-7, phy-2, pitp-1, plc-1, plx-2, prmn-1, ptc-3, ptp-1, ptp-3, pxn-1, rbc-1, rhgf-1, rig-3, rig-6, rpm-1, rrc-1,
shn-1, slo-1, sma-9, smp-2, soc-2, sorb-1, spc-1, spv-1, syg-1, T04B8.5, T21B6.3, T23F2.2, T28D6.4, tag-278, tax-6, tln-1, tmc-1, tmem-24, tns-1, tpa-1, tub-2, twk-8, uig-1, unc-104, unc-13,
unc-36, unc-43, unc-44, unc-52, unc-53, unc-68, unc-70, unc-73, unc-82, unc-83, unc-89, unc-9, vab-10, vab-19, vha-5, W05F2.4, wdfy-3, wdr-62, Y43F4A.1, Y57G11C.31, Y64G10A.7, ZC190.4, ZC506.1, zfh-2, zoo-1

Gene list: metallopeptidase activity (GO:0008237)
